MLK4
Homo sapiens, miEAA, NPInter mature

microRNAs (24):
hsa-miR-103a-2-5p, hsa-miR-107, hsa-miR-130a-3p, hsa-miR-15a-3p, hsa-miR-15b-3p, hsa-miR-16-1-3p, hsa-miR-195-3p, hsa-miR-23a-3p, hsa-miR-23b-3p, hsa-miR-23c, hsa-miR-30a-3p, hsa-miR-30b-3p, hsa-miR-30c-1-3p, hsa-miR-30d-3p, hsa-miR-30e-3p, hsa-miR-369-3p, hsa-miR-374c-5p, hsa-miR-375-3p, hsa-miR-379-3p, hsa-miR-411-3p, hsa-miR-424-3p, hsa-miR-497-3p, hsa-miR-655-3p, hsa-miR-6838-5p
